# Amyotrophic Lateral Sclerosis

Organism: Homo sapiens
Source: DisGeNET, curated associations
Class: Disease or Syndrome

Associated genes (58):
- SOD1 (superoxide dismutase 1): score 0.80; CTD, GENOMICS_ENGLAND, ORPHANET; 28 papers
- C9orf72 (C9orf72-SMCR8 complex subunit): score 0.80; CTD, GENOMICS_ENGLAND, ORPHANET; 4 papers
- FUS (FUS DNA/RNA binding protein): score 0.70; CTD, ORPHANET; 2 papers
- PON1 (paraoxonase 1): score 0.70; CTD, ORPHANET; 3 papers
- ATXN2 (ataxin 2): score 0.70; CTD, ORPHANET; 2 papers
- TAF15 (TATA-box binding protein associated factor 15): score 0.70; GENOMICS_ENGLAND, ORPHANET; 2 papers
- SQSTM1 (sequestosome 1): score 0.70; CTD, ORPHANET; 5 papers
- MATR3 (matrin 3): score 0.70; GENOMICS_ENGLAND, ORPHANET; 2 papers
- OPTN (optineurin): score 0.70; CTD, ORPHANET; 3 papers
- UNC13A (unc-13 homolog A): score 0.70; CTD, ORPHANET; 2 papers
- TARDBP (TAR DNA binding protein): score 0.70; CTD, ORPHANET; 7 papers
- TBK1 (TANK binding kinase 1): score 0.70; GENOMICS_ENGLAND, ORPHANET; 3 papers
- NEK1 (NIMA related kinase 1): score 0.68; CTD, ORPHANET; 2 papers
- CHMP2B (charged multivesicular body protein 2B): score 0.68; CTD, ORPHANET; 3 papers
- DAO (D-amino acid oxidase): score 0.67; GENOMICS_ENGLAND, ORPHANET; 2 papers
- CFAP410 (cilia and flagella associated protein 410): score 0.62; CTD, ORPHANET; 2 papers
- ANG (angiogenin): score 0.50; ORPHANET; 1 papers
- DCTN1 (dynactin subunit 1): score 0.50; ORPHANET; 1 papers
- EPHA4 (EPH receptor A4): score 0.50; ORPHANET; 1 papers
- HNRNPA1 (heterogeneous nuclear ribonucleoprotein A1): score 0.50; ORPHANET; 1 papers
- NEFH (neurofilament heavy chain): score 0.50; ORPHANET; 1 papers
- PFN1 (profilin 1): score 0.50; ORPHANET; 3 papers
- PRPH (peripherin): score 0.50; ORPHANET; 0 papers
- VCP (valosin containing protein): score 0.50; ORPHANET; 1 papers
- VAPB (VAMP associated protein B and C): score 0.50; ORPHANET; 1 papers
- SIGMAR1 (sigma receptor chaperone 1): score 0.50; CTD; 1 papers
- SETX (senataxin): score 0.50; GENOMICS_ENGLAND; 0 papers
- UBQLN2 (ubiquilin 2): score 0.50; ORPHANET; 1 papers
- TREM2 (triggering receptor expressed on myeloid cells 2): score 0.50; ORPHANET; 1 papers
- CHCHD10 (coiled-coil-helix-coiled-coil-helix domain containing 10): score 0.50; ORPHANET; 7 papers
- HNRNPA2B1 (heterogeneous nuclear ribonucleoprotein A2/B1): score 0.49; GENOMICS_ENGLAND; 1 papers
- PPARGC1A (PPARG coactivator 1 alpha): score 0.49; ORPHANET; 1 papers
- DPP6 (dipeptidyl peptidase like 6): score 0.47; CTD; 1 papers
- CCNF (cyclin F): score 0.46; ORPHANET; 1 papers
- ANXA11 (annexin A11): score 0.44; ORPHANET; 1 papers
- ERBB4 (erb-b2 receptor tyrosine kinase 4): score 0.43; ORPHANET; 1 papers
- GLE1 (GLE1 RNA export mediator): score 0.43; ORPHANET; 1 papers
- GLT8D1 (glycosyltransferase 8 domain containing 1): score 0.43; ORPHANET; 1 papers
- FIG4 (FIG4 phosphoinositide 5-phosphatase): score 0.42; ORPHANET; 1 papers
- SCFD1 (sec1 family domain containing 1): score 0.42; CTD; 1 papers
- EWSR1 (EWS RNA binding protein 1): score 0.40; GENOMICS_ENGLAND; 1 papers
- GFAP (glial fibrillary acidic protein): score 0.40; CTD; 1 papers
- MOBP (myelin associated oligodendrocyte basic protein): score 0.40; CTD; 1 papers
- PON2 (paraoxonase 2): score 0.40; ORPHANET; 2 papers
- PON3 (paraoxonase 3): score 0.40; ORPHANET; 2 papers
- SLC1A2 (solute carrier family 1 member 2): score 0.40; CTD; 1 papers
- TP53 (tumor protein p53): score 0.38; CTD; 1 papers
- ARHGEF28 (Rho guanine nucleotide exchange factor 28): score 0.37; GENOMICS_ENGLAND; 1 papers
- PTGS2 (prostaglandin-endoperoxide synthase 2): score 0.36; CTD; 2 papers
- SOD2 (superoxide dismutase 2): score 0.35; CTD; 1 papers
- GSR (glutathione-disulfide reductase): score 0.32; CTD; 1 papers
- CD40LG (CD40 ligand): score 0.31; CTD; 1 papers
- GSTP1 (glutathione S-transferase pi 1): score 0.31; CTD; 1 papers
- PLA2G4A (phospholipase A2 group IVA): score 0.31; CTD; 1 papers
- SLC6A1 (solute carrier family 6 member 1): score 0.31; CTD; 1 papers
- TNFRSF21 (TNF receptor superfamily member 21): score 0.31; CTD; 1 papers
- DBR1 (debranching RNA lariats 1): score 0.31; CTD; 1 papers
- CAMK1G (calcium/calmodulin dependent protein kinase IG): score 0.31; CTD; 1 papers

UMLS: C0002736
